# TG(20:2n6/18:2(9Z,12Z)/22:4(7Z,10Z,13Z,16Z))

Organism: Homo sapiens
Source: Harmonizome dataset HMDB Metabolites of Enzymes
Set type: metabolite
Association: protein-metabolite associations by manual literature curation
Measurement: association by literature curation

Genes (34):
- APOA1 (apolipoprotein A1)
- APOA4 (apolipoprotein A4)
- APOA5 (apolipoprotein A5)
- APOB (apolipoprotein B)
- APOC3 (apolipoprotein C3)
- APOE (apolipoprotein E)
- CD36 (CD36 molecule (CD36 blood group))
- CEL (carboxyl ester lipase)
- CES1 (carboxylesterase 1)
- CETP (cholesteryl ester transfer protein)
- CPT1A (carnitine palmitoyltransferase 1A)
- CPT1B (carnitine palmitoyltransferase 1B)
- CPT2 (carnitine palmitoyltransferase 2)
- DGAT1 (diacylglycerol O-acyltransferase 1)
- DGAT2 (diacylglycerol O-acyltransferase 2)
- LIPA (lipase A, lysosomal acid type)
- LIPC (lipase C, hepatic type)
- LIPE (lipase E, hormone sensitive type)
- LIPF (lipase F, gastric type)
- LIPG (lipase G, endothelial type)
- LPL (lipoprotein lipase)
- MGLL (monoglyceride lipase)
- MOGAT1 (monoacylglycerol O-acyltransferase 1)
- MOGAT2 (monoacylglycerol O-acyltransferase 2)
- MOGAT3 (monoacylglycerol O-acyltransferase 3)
- MTTP (microsomal triglyceride transfer protein)
- P4HB (prolyl 4-hydroxylase subunit beta)
- PLB1 (phospholipase B1)
- PNLIP (pancreatic lipase)
- PNLIPRP1 (pancreatic lipase related protein 1)
- PNLIPRP2 (pancreatic lipase related protein 2 (gene/pseudogene))
- PNPLA3 (patatin like domain 3, 1-acylglycerol-3-phosphate O-acyltransferase)
- PNPLA4 (patatin like domain 4, phospholipase and triacylglycerol lipase)
- SLC27A1 (solute carrier family 27 member 1)

Link: http://www.hmdb.ca/metabolites/HMDB53463
